# METHAQUALONE HYDROCHLORIDE

Organism: Homo sapiens
Source: DGIdb

Targets (16):
- GABRA1 (gamma-aminobutyric acid type A receptor subunit alpha1): positive modulator; ChEMBL
- GABRA2 (gamma-aminobutyric acid type A receptor subunit alpha2): positive modulator; ChEMBL
- GABRA3 (gamma-aminobutyric acid type A receptor subunit alpha3): positive modulator; ChEMBL
- GABRA4 (gamma-aminobutyric acid type A receptor subunit alpha4): positive modulator; ChEMBL
- GABRA5 (gamma-aminobutyric acid type A receptor subunit alpha5): positive modulator; ChEMBL
- GABRA6 (gamma-aminobutyric acid type A receptor subunit alpha6): positive modulator; ChEMBL
- GABRB1 (gamma-aminobutyric acid type A receptor subunit beta1): positive modulator; ChEMBL
- GABRB2 (gamma-aminobutyric acid type A receptor subunit beta2): positive modulator; ChEMBL
- GABRB3 (gamma-aminobutyric acid type A receptor subunit beta3): positive modulator; ChEMBL
- GABRD (gamma-aminobutyric acid type A receptor subunit delta): positive modulator; ChEMBL
- GABRE (gamma-aminobutyric acid type A receptor subunit epsilon): positive modulator; ChEMBL
- GABRG1 (gamma-aminobutyric acid type A receptor subunit gamma1): positive modulator; ChEMBL
- GABRG2 (gamma-aminobutyric acid type A receptor subunit gamma2): positive modulator; ChEMBL
- GABRG3 (gamma-aminobutyric acid type A receptor subunit gamma3): positive modulator; ChEMBL
- GABRP (gamma-aminobutyric acid type A receptor subunit pi): positive modulator; ChEMBL
- GABRQ (gamma-aminobutyric acid type A receptor subunit theta): positive modulator; ChEMBL
